Organism: Gallus gallus
Source: miEAA, miRBase Seed family mature

microRNAs (1):
- gga-miR-363-5p

microRNA set: UGGAUCA
